Organism: Homo sapiens
Source: HGNC gene groups

Members (21):
ANGPT1, ANGPT2, ANGPT4, ANGPTL1, ANGPTL2, ANGPTL3, ANGPTL4, ANGPTL5, ANGPTL6, ANGPTL7, FCN1, FCN2, FCN3, FGA, FGB, FGG, FGL1, FGL2, FIBCD1, ITLN2, MFAP4

Further genes annotated to more specific terms (4):
TNXB, TNN, TNR, TNC

Gene group: Fibrinogen C domain containing
Identifier: HGNC group 554
Child terms with annotated genes: Tenascins (TN) (4)
